Organism: Homo sapiens
Source: Enrichr library Rare Diseases AutoRIF ARCHS4 Predictions
Set type: genes associated with a disease
Resource: https://amp.pharm.mssm.edu/geneshot/

Genes (200):
ABCD1, ABL1, AC013461.1, ACADVL, ACO1, ACO2, ACTN4, ADCY6, AGPAT3, AKT1, AKT1S1, ALDH4A1, ALPK2, ALPK3, ANKRD52, ANO6, ANXA11, AP3D1, APH1A, APLP2, ARHGAP31, ARHGEF11, ATP2A2, ATRN, BOK,
C1R, C1S, C6, CAPNS1, CARM1, CD151, CD81, CDC42BPB, CENPB, CERS2, CHMP4B, CHPF2, CLIC4, CLPTM1, CLUH, COL18A1, CRTAP, CTNNA1, CTSZ, DAG1, DAPK3, DLST, DNM2, DUSP3, DVL1,
EIF4G1, ENG, EPAS1, EPHX1, ERF, ESRRA, FLII, FURIN, FYCO1, GAA, GANAB, GNB2, GNS, GRINA, GRN, H6PD, HDLBP, HEXB, HSPB7, IL13RA1, ILRUN, INF2, INPPL1, ISY1-RAB43, ITGB5,
JPH2, KDM5C, KIAA2013, KIF13A, KIF1C, KIFC3, LAMB2, LAMC1, LAMP1, LDB3, LDHD, LIMS2, LMNA, LRP1, LRP10, LRRC59, MAP4, MAPKAPK2, MFN2, MGAT1, MGAT4B, MINK1, MMP14, MMP15, MOGS,
MYBPC3, MYL3, MYL4, MYO1C, MYOM1, NACC1, NACC2, NAGLU, NDST1, NEBL, NECTIN2, NELFB, NFE2L1, NIBAN2, NOMO1, NOP9, NUCB1, OGDH, P4HB, PACSIN3, PALM2AKAP2, PC, PDE4DIP, PDXK, PGM1,
PLCB3, PLEKHM2, PLN, PLXNB2, PLXND1, PNPLA6, POPDC2, POR, PPARD, PPP1R12C, PRKACA, PTPA, PXDC1, RAB11FIP5, RAB35, RAB5C, RAD23B, RHOQ, RP11-415I12.2, RRAS, RRBP1, RXRA, SCAF1, SDF4, SEC61A1,
SH3BP5L, SH3PXD2A, SIRPA, SLC12A4, SLC38A10, SLC39A14, SLC39A7, SLC41A1, SLC4A2, SMG5, SMYD1, SNTA1, SNX33, SNX9, SORBS3, SPSB1, SPTBN1, SQSTM1, STEAP3, SUPT6H, SURF4, SVIL, SYNPO, SZRD1, TAOK2,
TBC1D9B, TFE3, TIMP2, TLN1, TMBIM1, TMEM127, TMEM63B, TNS1, TNS3, TOM1, TOM1L2, TPCN1, TPD52L2, TRIP10, TSPAN4, TSPAN9, UBTD1, UNC45B, UPF1, WDR1, ZBTB47, ZC3H7B, ZCCHC24, ZDHHC5, ZNF865

Set: Tricuspid atresia
